# BL2242 (NUP214)

Organism: Homo sapiens
Source: Harmonizome dataset NURSA Protein Complexes
Set type: protein complex
Association: protein-protein complex associations by identification of protein in complex recovered using IP-MS
Measurement: protein complex by immuno-precipitation followed by mass spectrometry

Genes (48):
CD101, MYH9, DKK3, RUVBL2, TUBA3E, MORC1, RBBP7, LMNA, TAF6, TUBA4A, NUMA1, MAD1L1, FLNA, SPATA31G1, TUBB2A, DDX39A, RPL10A, SEPTIN4, VIM, LOC391722, WRNIP1, EEF1A2, NES, HSPA8, HSPA1L,
TUBB4B, HNRNPA1, HSPA5, EEF1G, DCD, CCDC120, TBC1D5, UBP1, TUBB, TRRAP, HSPB1, EML3, SALL3, HSPA9, TUBA1C, HSPA6, TOP2A, TUBB6, RPL11, HSPA2, TPR, HOOK2, EIF4A2
